Organism: Homo sapiens
Source: Human Reference Atlas ASCT+B tables
Organ: thymus
References: https://doi.org/10.1126/science.aay3224; Pearse G. Normal structure, function and histology of the thymus. Toxicol Pathol. 2006;34(5):504-14. doi: 10.1080/01926230600865549. PMID: 17067941.; https://doi.org/10.1080/01926230600865549

Gene markers (10):
- TM4SF1 (transmembrane 4 L six family member 1)
- AQP1 (aquaporin 1 (Colton blood group))
- SPARCL1 (SPARC like 1)
- RAMP2 (receptor activity modifying protein 2)
- RNASE1 (ribonuclease A family member 1, pancreatic)
- BCAM (basal cell adhesion molecule (Lutheran blood group))
- NPDC1 (neural proliferation, differentiation and control 1)
- PLVAP (plasmalemma vesicle associated protein)
- IFI27 (interferon alpha inducible protein 27)
- A2M (alpha-2-macroglobulin)

Protein markers (1):
- CD31+

Cell type: blood endothelial cell, thymus
Located in: thymic artery; thymic vein
